phocomelia
Homo sapiens, Harmonizome dataset HPO Gene-Disease Associations

Missing or malformed long bones of the extremities with the distal parts (such as hands and/or feet) connected to the variably shortened or even absent extremity, leading to a flipper-like appearance, as opposed to other forms of limb malformations were either the hole limb is missing (such as amelia), or the distal part of a limb is absent (peromelia). (Human Phenotype Ontology, HP_0009829)

Link: http://compbio.charite.de/hpoweb/showterm?id=HP:0009829
Set type: phenotype
Association: gene-phenotype associations by mapping disease genes to disease phenotypes
Measurement: association by data aggregation

Genes (7):
- ESCO2 (establishment of sister chromatid cohesion N-acetyltransferase 2)
- NIPBL (NIPBL cohesin loading factor)
- NSDHL (NAD(P) dependent 3-beta-hydroxysteroid dehydrogenase NSDHL)
- RBM8A (RNA binding motif protein 8A)
- SF3B4 (splicing factor 3b subunit 4)
- TBX5 (T-box transcription factor 5)
- WNT7A (Wnt family member 7A)
